Organism: Homo sapiens
Source: Enrichr library Rummagene transcription factors
Set type: gene sets mined from supplementary tables of open-access papers
Resource: https://rummagene.com/

Genes (15):
- ENDOD1 (endonuclease domain containing 1)
- ETS2 (ETS proto-oncogene 2, transcription factor)
- MBNL1 (muscleblind like splicing regulator 1)
- MZT1 (mitotic spindle organizing protein 1)
- NDUFB5 (NADH:ubiquinone oxidoreductase subunit B5)
- PMAIP1 (phorbol-12-myristate-13-acetate-induced protein 1)
- RFK (riboflavin kinase)
- SLC39A8 (solute carrier family 39 member 8)
- ST8SIA4 (ST8 alpha-N-acetyl-neuraminide alpha-2,8-sialyltransferase 4)
- STK17B (serine/threonine kinase 17b)
- TESPA1 (thymocyte expressed, positive selection associated 1)
- TMED7 (transmembrane p24 trafficking protein 7)
- TMED7-TICAM2 (TMED7-TICAM2 readthrough)
- TSNAX (translin associated factor X)
- XBP1 (X-box binding protein 1)

Gene set: PMC10037107-JEM 20221755 TableS6.docx-0-IL4-WT-STAT6 Targets In Jurkats 1 STAT6
Study: PMC10037107
